Organism: Rattus norvegicus
Source: miEAA, GO Annotations indirect mature

microRNAs (8):
- rno-miR-1-3p
- rno-miR-200a-3p
- rno-miR-206-3p
- rno-miR-27a-5p
- rno-miR-290
- rno-miR-320-3p
- rno-miR-378a-3p
- rno-miR-378a-5p

microRNA set: positive regulation of protein secretion (GO:0050714)
